Organism: Canis lupus familiaris
Source: Gene Ontology annotations
Aspect: biological process
Evidence codes: IEA electronic annotation

Genes annotated directly: involved in, IEA (5):
CHMP3, DENND10, DNAJC13, MAP2K1, MAP2K2

Further genes annotated to more specific terms (4):
EZR NF2 PTPN23 RDX

GO term: regulation of early endosome to late endosome transport
Any process that modulates the frequency, rate or extent of early endosome to late endosome transport.
Identifier: GO:2000641
Parent terms: is a regulation of intracellular transport; is a regulation of vesicle-mediated transport
Regulates: regulates early endosome to late endosome transport
Child terms with annotated genes: positive regulation of early endosome to late endosome transport (4)
